Transcription factor: ZNF329 (zinc finger protein 329)
Species: Homo sapiens
Database: ChEA3 tissue library, brain
Content: genes co-expressed with the factor in samples of this tissue

Co-expressed genes (300):
NDUFB4P4, NPY4R, LRRC70, XKR5, HDAC9, AC002310.10, IDE, UGT2A1, BNIP3L, AL365202.1, SPATA6L, ZBTB10, RP11-129O7.2, PCMTD1, CHRM5, INSR, ANKRD44, RP11-386I23.1, FLRT3, GGT6, CABP4, OR2AE1, CD180, PRPF39, ZNF99,
C1orf167, UBR1, ABCA17P, ARL17A, PDE6A, SOX11, TMPRSS7, PCDHGA1, ZNF284, UGT1A1, AC109486.1, C1orf56, ACER1, SACK1F, OR8B7P, HCAR1, INTS6, NOS1, OLA1P3, LRRC2, RP3-521E19.3, MAP1B, FBXO27, RBM11P1, ZNF665,
LGALS12, NECTIN4, GALR1, KCNK6, CCDC200, KLHL12, RPL35AP31, AC073551.1, AKR1B15, EIF4B, CTD-2554C21.2, TIGD1, UVSSA, PARP15, OR8H1, ADGRE2, ACOT11, F2RL3, APELA, GP5, AL645728.1, SPCS2P3, PIGK, CA5B, STRN3,
CAND1, TRAPPC3L, PKD1L2, RP11-286N22.8, COPS8, ARID2, MYOM3, ARID4A, TMEM236, NAA25, GPR75-ASB3, RPS20P15, TAS1R3, RGPD5, HSD17B2, RP11-568K15.1, ZC3H11D, MR1, SHISAL2A, DNAH2, PDE3B, SLC33A1, C9orf72, OTOA, PCDHA4,
FGD4, ARHGAP15, PTGR3, RP11-551L14.4, FBXL20, CTD-2206N4.4, GLYATL1P1, SLC25A16, KMT2A, TBL1XR1, GSDMA, CEP128, CFAP221, CTD-3187F8.7, FER1L5, ACAD10, STRC, PTPN7, SH2D6, OPRM1, C5AR2, RP11-762H8.2, CTCFL, PCDHB13, CELA2A,
PPIP5K2, IKZF3, SHISA9, FEZF1, TMEM192, SEC23A, ZNF785, CELA3B, ZNF544, ZNF554, IL12RB1, ATP8B3, GTF2IP7, DRC3, C4BPB, TOB1, OGA, RP1-217P22.2, CNGB1, MFN1, ETNK1, ERVW-1, TOGARAM1, TPR, ZNF652,
ZNF713, ACSM2A, LHFPL5, PDK1, PTGIR, PRDM14, PDCL3P1, ITK, TSPYL3, CHP2, RP11-307A17.2, PATE4, PTBP2, CYP2B6, MRPL42, AP4S1, ALG11, HERC2P8, YWHAZ, RP4-742C19.12, TNFRSF9, KLRD1, LINC02898, LRRC74A, CASP14,
G6PC1, CFAP69, RIMKLB, OPRD1, CCL28, IYD, HTN1, SERPINA10, PDCD6IPP2, SOX9, GOLGA6L1, EYS, KCNV1, CYSLTR1, CNN2P8, E2F6P3, FYB2, RP11-460G11.2, ZSWIM1, ADGRV1, GDF5-AS1, KLHL28, QSER1, TOP2B, IGHVII-28-2,
HERC2P5, SUCLG2P4, XRRA1, CLN5, RDH16, LLNLF-187D8.1, ARSG, HMGN1P24, DACT3, DUOX2, ZFAT, CPLX4, SHPRH, SHE, PTPN4, ZNF548, TSPYL1, NDST4, RPL7, CRACR2A, WDPCP, LETMD1, PCDHA9, IARS2P1, SLX4IP,
MORF4L2, ANKRD10, FMO5, EEF1G, LRRC34, RP11-479O9.3, DBX1, AC009237.8, VNN3P, TRA2A, MPV17L, SPN, RP11-15G8.1, PRKN, LATS1, ZSCAN4, ZBTB37, RAD51B, ARGFXP2, AMD1P4, SP140L, KCNA7, DHX15, ZNF549, KCNE4,
PLA2G7, SLC22A11, PRND, ASB4, KANSL1, ZNF793, LIX1, REXO1L1P, APPBP2, CCNC, GADL1, TASL, KLRK1, IFIT1B, RP11-749H20.3, DNAJB13, SLC22A25, CD6, LRBA, LRMDA, AC006014.8, FCAR, MTND3P8, ACOXL, DUTP6,
SLC14A2, ZNF776, RFX3, PNPLA8, HACE1, AL049794.1, CNTNAP3P5, IRGQ, KLHL24, CAPZA2, EFCAB3, CLASP2, C2orf81, EMX2, CIMIP5, ANKLE1, RP11-124L9.1, FBXO48, ZNF382, SULT1C4, COLEC11, GLIPR1L1, SLFN12L, CATSPERB, PROSER3
